Cell type: Conventional dendritic cell(cDC), Brain
Species: Mus musculus
Database: CellMarker 2.0
Cell Ontology: CL:0000990
Papers: Network analysis of transcriptomic diversity amongst resident tissue macrophages and dendritic cells in the mouse mononuclear phagocyte system. PLoS biology 2020 (PMID 33031383)
Tissue: Brain
Condition: normal

Marker genes (1):
- Mertk (MER proto-oncogene tyrosine kinase): experiment (PMID 33031383)
